Organism: Homo sapiens
Source: Human Phenotype Ontology gene annotations

Genes with this phenotype in their diseases (3):
- LGI1 (leucine rich glioma inactivated 1): epilepsy, familial temporal lobe, 1 (OMIM:600512, 13/29)
- MICAL1 (microtubule associated monooxygenase, calponin and LIM domain containing 1): epilepsy, familial temporal lobe, 1 (OMIM:600512, 13/29)
- RELN (reelin): familial temporal lobe epilepsy 7 (OMIM:616436); epilepsy, familial temporal lobe, 1 (OMIM:600512, 13/29)

Further genes annotated to more specific terms (1):
- GAL (galanin and GMAP prepropeptide)

Phenotype: Focal sensory seizure with auditory features
A seizure characterized by elementary auditory phenomena including buzzing, ringing, drumming or single tones as its first clinical manifestation.
Identifier: HP:0011158
Synonyms: Auditory aura; Focal auditory seizure; Focal sensory auditory seizure; Partial auditory seizure
Parent terms: is a Focal sensory seizure
Child terms with annotated genes: Focal aware sensory seizure with auditory features (4)
